microRNA set: Mapk4
Species: Mus musculus
Database: miEAA, miRTarBase mature

microRNAs (3):
- mmu-miR-34b-5p
- mmu-miR-9-5p
- mmu-miR-136-5p
